# GUCCUCU

Organism: Mus musculus
Source: miEAA, miRBase Seed family mature

microRNAs (1):
mmu-miR-877-3p
